# combined or isolated pituitary growth hormone deficiency 7

Organism: Rattus norvegicus
Source: Alliance of Genome Resources disease annotations
Evidence codes: IEA electronic annotation

A combined pituitary hormone deficiency that has material basis in compound heterozygous mutation in the RNPC3 gene on chromosome 1p21.

Associated genes (1):
- Rnpc3 (RNA-binding region (RNP1, RRM) containing 3): implicated via orthology, IEA based on RNPC3 (Hsa)

Identifier: DOID:0061016
Synonyms: CPHD7; IGHD5; isolated growth hormone deficiency, type 5; isolated growth hormone deficiency type V; RNPC3-related disorder
Parent terms: is a autosomal recessive disease; is a isolated growth hormone deficiency; is a combined pituitary hormone deficiency
